Organism: Homo sapiens
Source: PathWhiz, Enrichment Map gene sets

Genes (7):
CYP2B6 CYP2C19 CYP2C8 CYP3A4 CYP3A5 CYP3A7 EPHX1

Pathway: Carbamazepine Metabolism Pathway
Identifier: PW000610
